Organism: Homo sapiens
Source: Harmonizome dataset DisGeNET Gene-Disease Associations
Set type: disease
Association: gene-disease associations curated from genetic association studies
Measurement: genetic association by data aggregation from genome-wide association and other genetic association studies

Genes (127):
RCE1 ERCC1 RAC1 XPC RNASEL HLA-B FOXO3 MT-CO2 GSTM1 CYP27B1 ZNF410 MTOR MTHFR GSTK1 ERCC6 SERPINE1 SNW1 HAL LRIG2 E2F1 CTSK MIF KLK6 CCR4 FAS
HPGDS PIK3CG CD24 IL10 MICA CDC25B BCL2 FHIT FCGRT RRBP1 TRPV4 CD274 HRH2 CRP MSH2 TNF DMKN MSC NR1H2 HLA-C PLEKHM2 PTCH1 CYP27A1 CDKN2B CABIN1
CLPTM1L HRAS CD27 BRAF STAT6 ZMIZ1 SHARPIN CSF2 KHDRBS1 GSTT1 CCND1 PIK3CB BID PTGS2 CDKN2A XRCC3 GLI2 ERCC2 HTR2A TLR7 EGFR NHS INPP5K STAT5B MRC1
SPHKAP CTNNB1 SASH1 BRCA2 CDC25C KRT19 SNAI1 HMGA1 CDC25A PDCD1 HIF1A MC1R CYLD PLXNA2 STAT3 NLRP1 SLCO6A1 CSF3 MMP11 BIRC5 ERBB2 GRHL3 XPA GPX4 PDGFRB
RBP2 TNFRSF1B STAT5A GNG2 PTAFR BRCA1 CTLA4 GSTP1 CDX2 IL4R TLR4 TP53 PIK3CA GSTA4 EPHA1 SNAI2 PIK3CD MDM2 CRABP2 IRF4 XRCC1 HSD11B2 VDR AKT1 CYP1A1
PLAT THBS1

Gene set: Skin Carcinoma
A skin cancer that is located_in tissues of the skin and develops from epithelial cells. (Human Disease Ontology, DOID_3451)
Link: https://www.disgenet.org/browser/0/1/0/C0699893
